# DOK7 (docking protein 7)

Organism: Homo sapiens
Source: TransmiR v3, literature

Activated microRNAs (1):
- hsa-mir-495: PMID 28454357
